# palmar fibromatosis

Organism: Homo sapiens
Source: GenCC gene-disease validity submissions

Genes (1):
- ASTE1 (asteroid structure-specific endonuclease 1): limited (autosomal dominant, PanelApp Australia) PMID:29104234

Identifier: MONDO:0006345
